Organism: Homo sapiens
Source: MSigDB 2026.2.Hs, Human Phenotype Ontology

Members (18):
- CABP4 (calcium binding protein 4)
- CACNA1F (calcium voltage-gated channel subunit alpha1 F)
- FGFR2 (fibroblast growth factor receptor 2)
- GNAT1 (G protein subunit alpha transducin 1)
- GNB3 (G protein subunit beta 3)
- GPR179 (G protein-coupled receptor 179)
- GRK1 (G protein-coupled receptor kinase 1)
- GRM6 (glutamate metabotropic receptor 6)
- GUCY2D (guanylate cyclase 2D, retinal)
- LRIT3 (leucine rich repeat, Ig-like and transmembrane domains 3)
- MYO6 (myosin VI)
- NYX (nyctalopin)
- PDE6B (phosphodiesterase 6B)
- RHO (rhodopsin)
- SAG (S-antigen visual arrestin)
- SLC24A1 (solute carrier family 24 member 1)
- TRAPPC9 (trafficking protein particle complex subunit 9)
- TRPM1 (transient receptor potential cation channel subfamily M member 1)

Gene set: HP_EARLY_ONSET_NON_PROGRESSIVE_NIGHT_BLINDNESS
Early-onset non-progressive night blindness. A usually nonprogressive (i.e., stationary) form of night blindness with early (presumed to be congenital) onset. [https://orcid.org/0000-0002-0736-9199]
Exact source: HP:0007642
